# adenosine phosphate

Organism: Homo sapiens
Source: DrugCentral

Targets (6):
- TRPM4 (transient receptor potential cation channel subfamily M member 4): gating inhibitor; pIC50 4.7; ion channel
- SRC (SRC proto-oncogene, non-receptor tyrosine kinase): pIC50 7; kinase
- FBP1 (fructose-bisphosphatase 1): pIC50 6.85; enzyme
- LDHA (lactate dehydrogenase A): pKd 3.19; enzyme
- TRPM2 (transient receptor potential cation channel subfamily M member 2): pIC50 4.15; ion channel
- DNPH1 (2'-deoxynucleoside 5'-phosphate N-hydrolase 1): pKi 4.72; enzyme
